microRNA set: labyrinthine layer blood vessel development
Species: Mus musculus
Database: miEAA, miRPathDB GO Biological process mature

microRNAs (6):
mmu-miR-125b-2-3p, mmu-miR-148a-3p, mmu-miR-148b-3p, mmu-miR-152-3p, mmu-miR-1960, mmu-miR-201-5p
